Organism: Homo sapiens
Source: Harmonizome dataset GeneRIF Biological Term Annotations
Set type: biological term
Association: gene-biological term associations from literature-supported statements describing functions of genes
Measurement: association by literature curation

Genes (18):
SLC4A1, CA9, CA2, BEST2, SLC4A4, SOD1, CFTR, GNB3, SLC26A4, TF, SLC4A2, SLC4A10, HNF1A, SLC26A3, ADCY7, SLC4A7, PAPPA, CASR

Gene list: bicarbonate
